Organism: Homo sapiens
Source: Rat Genome Database disease ontology annotations
Evidence codes: EXP inferred from experiment; IAGP association of genotype and phenotype; ISS sequence or structural similarity

Genes annotated directly (1):
- GH1 (growth hormone 1): EXP from CTD; IAGP from ClinVar; IAGP from OMIM; 5 more

Disease: isolated growth hormone deficiency type II
An isolated growth hormone deficiency characterized by autosomal dominant inheritance of low but detectable levels of GH1 resulting in variable degrees of dwarfism which are responsive to growth hormone therapy that has material basis in dominant negative mutations in the GH1 gene on chromosome 17q23.3.
Identifier: DOID:0060872
Synonyms: autosomal dominant isolated somatotropin deficiency; congenital IGHD type II; congenital isolated GH deficiency type II; congenital isolated growth hormone deficiency type II; IDIOPATHIC GROWTH HORMONE DEFICIENCY TYPE II; IGHD2
Parent terms: is a isolated growth hormone deficiency
